# pantoate-beta-alanine ligase activity

Organism: Candidozyma auris
Source: Gene Ontology annotations
Aspect: molecular function
Evidence codes: IEA electronic annotation

Catalysis of the reaction: ATP + (R)-pantoate + beta-alanine = AMP + diphosphate + (R)-pantothenate.

Genes annotated directly (1):
- CJI97_004163: enables, IEA

Identifier: GO:0004592
Parent terms: is a acid-amino acid ligase activity
